# feeding behavior

Organism: Caenorhabditis elegans
Source: Gene Ontology annotations
Aspect: biological process
Evidence codes: IGI genetic interaction; IMP mutant phenotype

Behavior associated with the intake of food.

Genes annotated directly (12):
- feh-1 (Amyloid beta A4 precursor protein-binding family B member 2-like;Protein Fe65 homolog): involved in, IMP PMID:11896189
- gcy-36 (Soluble guanylate cyclase gcy-36): involved in, IGI with npr-1 PMID:15203005
- cat-1 (Major facilitator superfamily (MFS) profile domain-containing protein): involved in, IMP PMID:9870940
- kin-18 (Serine/threonine-protein kinase SULU): involved in, IMP PMID:11733138
- gpb-2 (Guanine nucleotide-binding protein subunit beta-2): involved in, IMP PMID:11333232
- unc-104 (Kinesin-like protein unc-104): involved in, IMP PMID:1710172
- egl-10 (Regulator of G-protein signaling egl-10): involved in, IMP PMID:8548815
- flp-21 (GLGPRPLRF-amide): involved in, IMP PMID:14555955
- npr-1 (Neuropeptide receptor npr-1): involved in, IMP PMID:14555955; IMP PMID:15220933; IMP PMID:9741632
- clec-4 (C-type LECtin): acts upstream of or within positive effect, IMP PMID:33793670
- unc-119 (Protein unc-119): involved in, IMP PMID:8582641
- glr-1 (Glutamate receptor 1): involved in, IMP PMID:14762140

Further genes annotated to more specific terms (29):
- aak-1 (5'-AMP-activated protein kinase catalytic subunit alpha-1)
- csk-1 (Serine-threonine/tyrosine-protein kinase catalytic domain-containing protein;Tyrosine-protein kinase csk-1)
- unc-36 (Voltage-dependent calcium channel unc-36)
- daf-1 (Cell surface receptor daf-1)
- hlh-34 (Helix-loop-helix 34)
- atp-2 (ATP synthase subunit beta, mitochondrial)
- eat-2 (Neuronal acetylcholine receptor subunit eat-2)
- nuo-1 (NADH dehydrogenase)
- nas-6 (Metalloendopeptidase;Zinc metalloproteinase nas-6)
- egl-21 (Carboxypeptidase E)
- act-5 (Actin)
- myo-1 (Myosin-1)
- pxl-1 (Paxillin homolog 1)
- tni-4 (Troponin I 4)
- unc-31 (Calcium-dependent secretion activator)
- alp-1 (LIM zinc-binding domain-containing protein;PDZ and LIM domain protein Zasp)
- pha-2 (Homeobox protein HEX homolog pha-2)
- daf-2 (Insulin-like receptor subunit beta;Protein kinase domain-containing protein;receptor protein-tyrosine kinase)
- fat-3 (Delta(6)-fatty-acid desaturase fat-3;Fatty acid desaturase domain-containing protein)
- gsa-1 (Guanine nucleotide-binding protein G(s) subunit alpha)
- slo-1 (BK channel;Calcium-activated potassium channel slo-1)
- nas-7 (Zinc metalloproteinase nas-7)
- aak-2 (5'-AMP-activated protein kinase catalytic subunit alpha-2)
- egl-4 (cGMP-dependent protein kinase;cGMP-dependent protein kinase egl-4)
- daf-4 (Cell surface receptor daf-4;Serine/threonine-protein kinase receptor;receptor protein serine/threonine kinase)
- nas-5 (Zinc metalloproteinase nas-5)
- daf-7 (Dauer larva development regulatory growth factor daf-7)
- ser-5 (G-protein coupled receptors family 1 profile domain-containing protein)
- egl-3 (Neuroendocrine convertase 2)

Identifier: GO:0007631
Synonyms: behavioral response to food; behavioural response to food; feeding behaviour
Parent terms: is a behavior
Child terms with annotated genes: larval feeding behavior (11); eating behavior (20)
